# MP_DECREASED_COMPACT_BONE_THICKNESS

Organism: Mus musculus
Source: MSigDB 2026.2.Mm, Mammalian Phenotype Ontology

thinner than normal superficial layer of compact bone

Members (86):
Fam210a, Col1a1, Msx2, Arhgap1, Il6st, Gulo, Ccdc154, Col1a2, Snx10, Phospho1, Gna11, Pls3, F2r, Cldn18, Scube2, Ebf2, Sfrp4, Isg15, Esr1, Samd4, Irak3, Src, Tmem119, Ifngr1, Slc39a13,
Csf1, Dnmt3a, Vdr, Tcirg1, Ank, Pax8, Fzd9, Wnt16, Flnb, Galc, Creb3l1, Eif2ak3, Ighm, Ifitm5, Irs1, Inpp5d, Slc24a3, Phex, Fig4, Suco, Trpv5, Ctns, Thrb, P3h4, Bgn,
Runx3, Runx2, Nlrp3, Klf10, Csf1r, Kitl, Tent5a, Dll3, Thra, Ncor2, Kl, Nfix, Ibsp, Il6, Bmncr, Wwox, Notch2, Tle4, Mchr1, Tnfrsf11a, Zmpste24, Slc30a5, Cnot3, Ascl5, Tshr,
Clcn7, Akr1a1, Fam20c, Clec11a, Lmna, Fgf23, Terc, Fgfr3, Notch3, Iapp, Ppib

Exact source: MP:0000135
